Organism: Homo sapiens
Source: Harmonizome dataset COMPARTMENTS Text-mining Protein Localization Evidence Scores 2025
Set type: cellular component
Association: protein-cellular component associations from automated text-mining of biomedical literature
Measurement: association by text-mining

Genes (1000):
EZH2, H3-5, H3-4, H3-7, SUZ12, CDK9, HDAC1, TP53, CCNT1, SETD1A, EED, KAT2B, MYC, KDM1A, HDAC9, BRD4, H2AC20, HDAC2, H2BC21, KAT2A, TBP, RBBP4, EP300, CHD4, HDAC3,
CDC45, GTF2B, SETD2, RCOR1, WDR5, JARID2, DNMT1, SMARCA4, KMT2A, RBBP7, SRSF2, SUPT5H, POLR2A, GAPDH, COIL, H4C7, CTCF, CDKN2A, JAG2, KDM6A, PML, H2AZ1, RNF2, HDAC8, EHMT2,
COMMD3-BMI1, DAXX, KAT5, DNMT3A, CDK7, HEXIM1, FBL, EZH1, SUPT16H, LSM2, DOT1L, SUV39H1, BRCA1, SP100, SOX2, RING1, NCOR1, ATM, CHD3, RBBP5, KDM6B, POU5F1, NPM1, CCNT2, SETDB1,
YY1, AEBP2, SUPT4H1, NANOG, ASH2L, DNMT3B, TP53BP1, AKT1, SMARCA2, CTNNB1, ATRX, SRCAP, SRSF1, SMARCA5, POLI, RBM8A, MDM2, SUPT6H, KMT2C, SIRT1, PCNA, SUMO1, TRIM33, TCEA1, MORC3,
SSRP1, BRD2, SIN3A, MLLT3, CHD1, TCEA2, TCEA3, HNMT, BANF1, ESR1, SMARCA1, PIK3CA, HOXA9, NONO, CBX7, SFPQ, LMNB1, CD4, CDK2, EXOSC10, AFF4, TRIM28, MTA1, CCND1, MTOR,
CTR9, PTEN, HNRNPC, CDC73, STAT3, FUS, RNF20, PIK3CG, E2F1, MLLT1, CDPF1, TGFB1, PIK3CB, CLSTN1, GINS4, BRD3, RARA, METTL3, CDKN2B, CDK1, PARP1, PHF19, LGALS4, RTF1, LEO1,
NELFE, CREBBP, TET1, SIRT2, KDM2B, EGFR, CBX5, KAT6A, LARP7, SLCO6A1, HDAC4, RAD51, MTF2, TAF1, CDT1, CHEK1, DNAH8, HDAC11, MORF4L1, MSL3, CD8A, XPO1, DICER1, TET2, MCM10,
GINS3, CBX2, CDC6, TNF, PCGF2, KLF4, UBE2I, MTA2, ELL, AFF1, WDHD1, SETD1B, DPY30, PRKDC, METTL14, WTAP, H1-0, GATAD2A, TOPBP1, INS, MYB, WRAP53, JUN, IL6, NUP98,
TARDBP, CDK4, SMARCB1, BRDT, RYBP, MSL2, RUNX1, HNRNPA1, DKC1, PIWIL4, WDR82, BRCA2, PRMT5, CDK8, MECP2, MEPCE, PIWIL1, HNRNPK, PCGF1, KAT8, HNRNPDL, MYCN, IFNG, HIF1A, ATXN7,
CCNL2, PSPC1, TERT, BCL2, NUP153, TICRR, TRRAP, KMT2D, KDM5A, SMARCC1, ERBB2, H2AX, H2BC1, POLR2C, TADA3, H2BC5, H2BC13, H2BC17, H2BC26, SNAI1, H2BC3, NFKB1, H2BW2, IKZF1, H2BC9,
H2BW1, H2BC18, ENY2, SETX, H2BC12, H2BC14, H2BC12L, H2BK1, TUG1, H2BC11, H2BC15, KDM5B, FOS, CDK6, EMD, CCNA2, CDK12, SNRNP70, HSP90AA1, GTF2F1, NXF1, IFIH1, RNF4, NSD2, CBX1,
SMN1, ELL2, GATA1, DBF4, MEN1, HSPA4, USP7, HSP90AB1, ARID1A, ZEB1, SETD7, EGF, TMC6, HNRNPU, LMNB2, DROSHA, CBX3, CBX4, EP400, PHF1, TAF9, RAD50, MEIS1, CASP3, ALKBH5,
SGF29, SMN2, XRCC6, CARM1, NSD1, PSIP1, YTHDC1, RELA, HNRNPA2B1, CCNH, RAD21, ERCC3, MCM4, FTO, DDB1, RUVBL1, TRIM24, USP22, CREB1, RUVBL2, KDM4A, CTDP1, HDAC6, AGO2, LBR,
RANBP2, STAT1, TOP2A, TERF1, IGF2, NF1, UBTF, RAD52, DNMT3L, TCHP, NHP2, UHRF1, EPOP, ASXL1, POLR2B, GATAD2B, NELFB, VIRMA, GTF2F2, NOP10, CD274, EWSR1, LMNA, PRMT1, HCFC1,
CTBP1, CHD7, SRSF3, CCNA1, IL1B, MYOD1, ANXA5, PTPRC, ELAVL1, KAT7, XRN2, CCNK, KMT5A, PAXIP1, ZNF569, TBL1X, TOP1, XRCC5, BRAF, ZNF763, ZNF44, MCM3, ZNF629, ZNF436, CBX8,
MCM5, FOXA1, ZNF501, SRC, ZUP1, SETBP1, SAE1, KIT, MDC1, MTA3, HEXIM2, ZEB2, GATA4, TRIM21, PCF11, CPSF6, POLR2D, CD44, YAF2, STUB1, TET3, CDC7, NOTCH1, SSU72, U2AF2,
CDK13, GATA3, SPI1, RNF8, RNF168, WRN, TBL1XR1, GATA6, ABL1, FANCD2, CD34, TAF12, SERPINA2, FOXO1, RB1, FBXW7, MAPK3, CTCFL, DDX5, MCM6, NUP214, ZC3H13, SUN1, IL2, POLR2G,
KDM5C, RPL11, CENPA, EGR1, YEATS4, GATA2, NSD3, BCL6, IDH1, NUP210, POLR2I, RPL5, TAF6, CDKN1B, MCL1, NUP62, DHX9, PLK1, CUL2, GSK3B, AGO1, NOLC1, MLLT10, SALL4, CCNB1,
SUV39H2, LOC102723407, YTHDF2, KDM3A, RBX1, KAT6B, HDAC10, FLT3, MED26, FOXM1, TAF3, PHC1, BPTF, PAX5, CAMKMT, PIAS1, ETS1, TADA2B, POTEF, RBBP8, DGCR8, TRAT1, ASH1L, SDHC, EHMT1,
EZHIP, SOX9, NUCB1, IFNB1, METTL16, SNAI2, TRIM17, NRAS, SKIC8, GLYATL1, ESRRB, RANGAP1, TAF5, CUL5, KHDRBS1, MTREX, KLF2, RUNX2, PCGF6, SENP3, CXCL8, YAP1, ALYREF, CEBPA, CCL2,
SUDS3, SUN2, FN1, PAX6, IFNA1, AURKB, BCL11A, REST, SIRT6, SAP30, CHIA, NR3C1, CPSF3, ALKBH1, SMC3, RPS5, MAPT, SMAD3, EBF1, HIPK2, SENP1, SLBP, PABPN1, PPARG, RUNX3,
IL10, LIN28A, NCOA6, JAK2, ZMYND8, BCL2L1, MMP9, TWIST1, PGR, SIN3B, YTHDF1, ACTL6A, SHH, KDM4C, PLK4, ASF1A, HNRNPL, TAF10, YBX1, KDM2A, PABPC1, NOP58, CDKN1C, CXCL1, TAL1,
CXCR4, PTBP1, HOXA7, HMGA2, OGT, NOP56, FOXO3, KMT2B, NCOR2, TAF4, FOXP3, DDX56, SUPT20H, ERCC6, PDGFRA, EXO1, LEF1, CCND2, CUL4A, FMR1, STAT5B, GTF3C1, WT1, KMT2E, ATXN7L3,
BARD1, CTLA4, CD19, TFPI, STAT5A, PIAS4, XRN1, RECQL4, KDM4B, CBX6, PRDM14, SETMAR, PRDM1, NPAT, MLH1, IGF1, MDFIC, BCL2L11, SMARCC2, EPCAM, SMAD4, CLSPN, SMAD2, JMJD6, BAX,
ELOA, NUP50, IRF4, POLR2E, GINS1, G3BP1, EIF4E, POLR2M, ELOB, SPOP, MUS81, TAF7, NFKBIA, MAF, CSTF2, PBRM1, IL4, DDX39B, NCOA3, RBM15B, BIRC5, CTSS, NRDC, LPCAT3, SKP1,
PCGF3, KDM1B, XPA, DLK1, ELOA2, MBNL1, TDG, SMYD3, CCNC, RBPJ, CUL4B, SMC5, NIPBL, PAX3, IDH2, PAPOLG, E2F6, BDP1, MEAF6, BBOX1, SRRT, SIRT7, SRRM2, RBMX, FEN1,
RGPD2, RNF40, ITGAM, IGF1R, VCP, DDB2, LEMD3, PAPOLA, ACSL4, SOX4, IRF3, YTHDF3, SRPK1, HOXA10, LIF, SAP18, CXCL10, ERCC1, IRF1, MEF2C, BTAF1, PTGDR, PAPOLB, KLF1, TADA2A,
TAF2, RASSF1, ADAR, AURKA, MSH2, BDNF, TASP1, ZPR1, MMUT, KMT5B, GEMIN2, IGF2BP1, CDK19, LOX, GLB1, FGFR1, ERCC2, U2AF1, IWS1, EOMES, NUP107, PHF8, NELFA, CUL1, MYOG,
DIS3, PGK1, ZBTB16, CDKN3, ETV6, GADD45A, BCR, RIGI, RBM14-RBM4, WEE1, SRSF10, CDH2, MX1, XRCC1, UPF1, ISYNA1, NUP93, EIF4A3, YTHDC2, KMT5C, RRN3, MSH6, AGO4, UVSSA, KANSL2,
GINS2, PROM1, RPS6KB1, MATR3, TBX3, APOE, HOXC11, ARID1B, HOXA5, APP, SMARCE1, NUP133, PHAX, E2F4, KCNQ1, PKM, RBM15, POLR2J, MAPK1, ASCL1, CUL3, MACROH2A1, CCNE1, RRM2, ALK,
HOXC12, HMGCR, ARID2, GLI1, MED14, FOXA2, DDX3X, AHCY, FGF8, HPRT1, PIAS2, INTS11, CBLL1, PCGF5, HPSE2, MAT2A, PIK3C3, CALM3, TPR, GNL3, RPAP2, MYH14, NFYA, AFF2, MGMT,
HNRNPH1, MED17, SYNE1, ISG15, BMP4, RBM7, PAX7, CDX2, CHD8, NCBP1, DEFB1, HIRA, SATB1, DDX17, H1-2, ELP3, EGLN2, CD28, PALB2, SOX17, PAF1, KLF5, DNA2, SRSF7, IL7R,
SNU13, PDCD1, NUTM1, ELOC, RRM1, MAP2K1, HDAC5, RNASE7, CSF2, HNRNPM, SOX10, RAD9A, SRF, SALL1, OLIG2, ATF3, MDN1, BAZ1A, H2AZ2, REL, ATXN1, H3-3B, PBX1, EPAS1, SP140,
MYCL, FANCM, CPSF2, MED15, IL1A, CSF1, SLX4, HTATSF1, FANCI, MED13, RO60, HOXD10, DPEP2, PSMD5, SNCA, MATN3, SMYD2, HRAS, ING3, TIA1, FGF4, TCF7, SOCS1, ASF1B, SUMO4,
GTF2H1, TIMELESS, CKM, TLR4, PPP1R10, PPARGC1A, PAICS, ILF3, EDNRB, TRAIP, TRDMT1, NEUROD1, XRCC4, NEDD8, NR4A1, TIPIN, ATRIP, RAD18, NCOA2, PRMT6, RELB, TOP2B, SMC1A, UBA2, UBE3A,
GTF2E1, RCC1, THOC2, HOXA13, CALML3, PIF1, SAFB, YEATS2, CALML5, LCK, BRD9, DPEP3, CDC20, COL1A1, IRF8, RECQL5, L3MBTL2, UBN1, STN1, CALML4, DR1, CCL5, CALML6, NCBP2, SMARCD1,
WDR77, CADM1, MDM4, ZMPSTE24, LOC124905743, KDM7A, PDGFRB, PRDM2, POLR2F, POLR2H, UTY, LMO2, EIF2AK2, AIRE, FOSL1, LIN28B, HNRNPD, ADCY10, PHF6, JAK1, GLI2, FCGR3B, FGFR2, EPHX2, CKB,
IRF7, TAF11, CDKN2C, CD24, CDC25A, GFI1, MYBL2, DHFR, MMP2, NOP2, SP3, TBX5, APOBEC3G, BRD7, NOP53, RBFOX2, GNL2, IGF2BP2, APEX1, L3MBTL1, STAT2, CKMT1B, TINF2, CGAS, CKMT2,
BANF2, RIOX1, MED23, NSMCE2, SNRPA, OTX2, FGF5, CDYL, PRKACB, PARG, VCL, NES, BTRC, PECAM1, ATXN7L2, HOXA11, SENP5, TMPO, PHC2, E2F2, PCLAF, TAF5L, SENP6, BAZ2A, CCR5,
LINS1, CEBPB, KANSL3, ZZZ3, CLOCK, B2M, HIC1, ZCCHC8, CTBP2, PRAM1, EGR2, NUP160, RTEL1, DYRK1A, BMAL1, AHCTF1, E2F3, SRSF6, NR0B1, AICDA, NUDT21, HBB, FOXF1, PTGS2, SLC2A1

Set: Nucleoplasm
That part of the nuclear content other than the chromosomes or the nucleolus. (Gene Ontology, GO_0005654)
Link: http://amigo.geneontology.org/amigo/term/GO:0005654
